subcutaneous adipose tissue
Mus musculus, Alliance of Genome Resources curated wild-type expression

Identifier: EMAPA:35829
Parent terms: part of adipose tissue
Aspect: anatomical structure

Genes expressed here (10):
- Igf2bp2 (insulin-like growth factor 2 mRNA binding protein 2): (TS28, western) PMID:21576258
- Insl5 (insulin-like 5): (TS28, RT-PCR) PMID:27069866
- Plin1 (perilipin 1): (TS27, immunohistochemistry) PMID:31246957
- Pparg (peroxisome proliferator activated receptor gamma): (TS28, western) PMID:28052263; (TS27, western) PMID:28052263
- Pappa (pregnancy-associated plasma protein A): (TS28, RT-PCR) PMID:21586553
- Fgf21 (fibroblast growth factor 21): (TS28, RT-PCR) PMID:28336912
- Rpgrip1l (Rpgrip1-like): (TS28, RT-PCR) PMID:18256137
- Skil (SKI-like proto-oncogene): (TS28, RT-PCR) PMID:22767605
- Fto (FTO alpha-ketoglutarate dependent dioxygenase): (TS28, RT-PCR) PMID:18256137
- Vstm2a (V-set and transmembrane domain containing 2A): (TS28, western) PMID:28052263; (TS27, western) PMID:28052263
